Organism: Danio rerio
Source: Gene Ontology annotations
Aspect: biological process
Evidence codes: IBA biological aspect of ancestor; IEA electronic annotation; ISS sequence or structural similarity

Genes annotated directly (6):
- xrcc5 (X-ray repair complementing 5): involved in, IEA; IBA
- stn1 (STN1 subunit of CST complex): involved in, ISS
- dclre1b (DNA cross-link repair 1B): involved in, ISS; IBA
- xrcc6 (X-ray repair cross complementing 6): involved in, IEA; IBA
- nhej1 (nonhomologous end-joining factor 1): involved in, ISS
- rad51d (RAD51 paralog D): involved in, IBA; IEA

Genes annotated directly: involved in, IEA (9):
- terf1 (telomeric repeat binding factor (NIMA-interacting) 1)
- si:dkey-29j8.3 (si:dkey-29j8.3)
- rad50 (RAD50 homolog, double strand break repair protein)
- terf2 (telomeric repeat binding factor 2)
- pif1 (PIF1 5'-to-3' DNA helicase homolog (S. cerevisiae))
- terf2ip (telomeric repeat binding factor 2, interacting protein)
- nbn (nibrin)
- acd (ACD shelterin complex subunit and telomerase recruitment factor)
- rtel1

Genes annotated directly: involved in, IBA (9):
atm atr blm dclre1c lrrc34 mre11a prkdc recql4 rif1

Further genes annotated to more specific terms (11):
- ctc1
- gar1 (GAR1 ribonucleoprotein)
- hmbox1a (homeobox containing 1a)
- hmbox1b (homeobox containing 1 b)
- nhp2 (NHP2 ribonucleoprotein homolog (yeast))
- nop10 (NOP10 ribonucleoprotein homolog (yeast))
- rpa1 (replication protein A1)
- slx4 (SLX4 structure-specific endonuclease subunit homolog (S. cerevisiae))
- tep1 (telomerase-associated protein 1)
- tinf2 (TERF1 (TRF1)-interacting nuclear factor 2)
- zgc:113263 (zgc:113263)

GO term: telomere maintenance
Any process that contributes to the maintenance of proper telomeric length and structure by affecting and monitoring the activity of telomeric proteins, the length of telomeric DNA and the replication and repair of the DNA. These processes includes those that shorten, lengthen, replicate and repair the telomeric DNA sequences.
Identifier: GO:0000723
Parent terms: is a DNA metabolic process; is a telomere organization
Child terms with annotated genes: telomere maintenance via recombination (2); telomere maintenance via telomere lengthening (11); telomere capping (8); telomeric loop formation (2); telomere maintenance in response to DNA damage (4); telomeric loop disassembly (2); telomere maintenance via telomere trimming (1)
